Organism: Aspergillus nidulans FGSC A4
Source: Gene Ontology annotations
Aspect: molecular function
Evidence codes: IBA biological aspect of ancestor; IEA electronic annotation

Genes annotated directly (6):
- pim1: enables, IBA; IEA
- ANIA_02972 (uncharacterized protein): enables, IBA; IEA
- ANIA_05588 (i-AAA protease YME1): enables, IBA; IEA
- AN0122: enables, IEA
- ANIA_04557: enables, IEA
- ANIA_07047 (protein-degrading AAA family ATPase MSP1): enables, IEA

GO term: ATP-dependent peptidase activity
Catalysis of the hydrolysis of peptide bonds, driven by ATP hydrolysis.
Identifier: GO:0004176
Parent terms: is a peptidase activity; is a ATP-dependent activity
